Set: ddhd2
Organism: Homo sapiens
Source: Harmonizome dataset GeneRIF Biological Term Annotations
Set type: biological term
Association: gene-biological term associations from literature-supported statements describing functions of genes
Measurement: association by literature curation
DDHD domain containing 2. This gene encodes a phospholipase enzyme containing sterile-alpha-motif (SAM), WWE, and DDHD domains. This protein participates in membrane trafficking between the endoplastic reticulum and the Golgi body. Mutations in this gene can cause autosomal recessive spastic paraplegia 54. Alternative splicing results in multiple transcript variants. [provided by RefSeq, Dec 2013] (NCBI Entrez Gene Database, 23259)

Genes (6):
- CCND1 (cyclin D1)
- FGFR1 (fibroblast growth factor receptor 1)
- TP53 (tumor protein p53)
- DDHD2 (DDHD domain containing 2)
- MYC (MYC proto-oncogene, bHLH transcription factor)
- ZNF703 (zinc finger protein 703)
